Phenotype: light adaption
Species: Danio rerio
Database: ZFIN single-gene phenotypes, by affected structure or process
Description: The ability of a photoreceptor to adjust to varying levels of light.
Identifier: GO:0036367
Parent terms: is a response to light intensity
Aspect: biological process

Genes whose perturbation gives this phenotype (1):
- nr3c1 (nuclear receptor subfamily 3, group C, member 1 (glucocorticoid receptor)): (decreased process quality) nr3c1<s357/s357> ZDB-PUB-131024-24
